PMC3922888-1471-2105-15-26-S4.xls-Sheet1-MAPK1 MAPK1
Homo sapiens, Enrichr library Rummagene kinases

Study: PMC3922888
Set type: gene sets mined from supplementary tables of open-access papers
Resource: https://rummagene.com/

Genes (86):
- AP2M1 (adaptor related protein complex 2 subunit mu 1)
- EEF1A1 (eukaryotic translation elongation factor 1 alpha 1)
- MANEA (mannosidase endo-alpha)
- APOBEC3B (apolipoprotein B mRNA editing enzyme catalytic subunit 3B)
- PTPRC (protein tyrosine phosphatase receptor type C)
- MAPK1 (mitogen-activated protein kinase 1)
- ITGAM (integrin subunit alpha M)
- IFNG (interferon gamma)
- APOBEC3F (apolipoprotein B mRNA editing enzyme catalytic subunit 3F)
- CD4 (CD4 molecule)
- LCK (LCK proto-oncogene, Src family tyrosine kinase)
- CCL18 (C-C motif chemokine ligand 18)
- CCL3 (C-C motif chemokine ligand 3)
- BCL2L1 (BCL2 like 1)
- CASP9 (caspase 9)
- CD2 (CD2 molecule)
- PRKCA (protein kinase C alpha)
- APOE (apolipoprotein E)
- ICAM1 (intercellular adhesion molecule 1)
- AP1M1 (adaptor related protein complex 1 subunit mu 1)
- AP1G1 (adaptor related protein complex 1 subunit gamma 1)
- NFKB1 (nuclear factor kappa B subunit 1)
- FN1 (fibronectin 1)
- THBS1 (thrombospondin 1)
- APOBEC3H (apolipoprotein B mRNA editing enzyme catalytic subunit 3H)
- CTNNA1 (catenin alpha 1)
- APOBEC3G (apolipoprotein B mRNA editing enzyme catalytic subunit 3G)
- EEF1A1P5 (eukaryotic translation elongation factor 1 alpha 1 pseudogene 5)
- CAV1 (caveolin 1)
- CD247 (CD247 molecule)
- MGAT4A (alpha-1,3-mannosyl-glycoprotein 4-beta-N-acetylglucosaminyltransferase A)
- RABAC1 (Rab acceptor 1)
- MAPK14 (mitogen-activated protein kinase 14)
- AP1S1 (adaptor related protein complex 1 subunit sigma 1)
- AP1G2 (adaptor related protein complex 1 subunit gamma 2)
- MGAT4B (alpha-1,3-mannosyl-glycoprotein 4-beta-N-acetylglucosaminyltransferase B)
- TP53 (tumor protein p53)
- ACTC1 (actin alpha cardiac muscle 1)
- SRC (SRC proto-oncogene, non-receptor tyrosine kinase)
- CLTC (clathrin heavy chain)
- MAPK8 (mitogen-activated protein kinase 8)
- ACTA2 (actin alpha 2, smooth muscle)
- ACTB (actin beta)
- IL2 (interleukin 2)
- PLK1 (polo like kinase 1)
- EP300 (EP300 lysine acetyltransferase)
- PAK1 (p21 (RAC1) activated kinase 1)
- AP2B1 (adaptor related protein complex 2 subunit beta 1)
- YWHAZ (tyrosine 3-monooxygenase/tryptophan 5-monooxygenase activation protein zeta)
- IL6 (interleukin 6)
- SDC1 (syndecan 1)
- ITGB2 (integrin subunit beta 2)
- ITGAV (integrin subunit alpha V)
- ACTA1 (actin alpha 1, skeletal muscle)
- HSPA5 (heat shock protein family A (Hsp70) member 5)
- ACTG1 (actin gamma 1)
- CD81 (CD81 molecule)
- CCL3L3 (C-C motif chemokine ligand 3 like 3)
- CALM1 (calmodulin 1)
- HSPD1 (heat shock protein family D (Hsp60) member 1)
- SPTBN1 (spectrin beta, non-erythrocytic 1)
- ELANE (elastase, neutrophil expressed)
- CALM2 (calmodulin 2)
- ALB (albumin)
- SDC2 (syndecan 2)
- MGAT4C (MGAT4 family member C)
- MSN (moesin)
- APOBEC3D (apolipoprotein B mRNA editing enzyme catalytic subunit 3D)
- CCL3L1 (C-C motif chemokine ligand 3 like 1)
- CALM3 (calmodulin 3)
- CASP8 (caspase 8)
- CASP3 (caspase 3)
- NFKBIA (NFKB inhibitor alpha)
- CXCR4 (C-X-C motif chemokine receptor 4)
- PLIN3 (perilipin 3)
- C3 (complement C3)
- F2 (coagulation factor II, thrombin)
- FURIN (furin, paired basic amino acid cleaving enzyme)
- TNF (tumor necrosis factor)
- IL10 (interleukin 10)
- CREB3 (cAMP responsive element binding protein 3)
- EPB41 (erythrocyte membrane protein band 4.1)
- AP2S1 (adaptor related protein complex 2 subunit sigma 1)
- CDK9 (cyclin dependent kinase 9)
- AP2A2 (adaptor related protein complex 2 subunit alpha 2)
- CYCS (cytochrome c, somatic)
